Organism: Homo sapiens
Source: Human Phenotype Ontology gene annotations

Genes with this phenotype in their diseases (2):
- LRRK1 (leucine rich repeat kinase 1): osteosclerotic metaphyseal dysplasia (OMIM:615198, 1/1)
- PLEKHM1 (pleckstrin homology and RUN domain containing M1): autosomal recessive osteopetrosis 6 (OMIM:611497)

Phenotype: Dense metaphyseal bands
Dense radiopaque bands of bone which are thicker than the adjacent diaphyseal cortex and may form at the metaphysis of growing bones. They appear on radiographs as bone that is more radiopaque that the adjacent diaphyseal cortex.
Identifier: HP:0100959
Synonyms: Dense metaphyseal band sign; Dense metaphyseal lines; Lead lines in metaphyses of bones; Transverse metaphyseal bands
Parent terms: is a Abnormal metaphysis morphology
